gga-miR-12231-5p
Gallus gallus, miRDB v6.0

Method: targets predicted by MirTarget, scored from 50 to 100; a score above 80 is most likely real

Predicted targets, score 80 to 90 (55):
- ABL1 (ABL proto-oncogene 1, non-receptor tyrosine kinase)
- ACLY (ATP citrate lyase)
- ADAM8 (ADAM metallopeptidase domain 8)
- ANKRD12 (ankyrin repeat domain 12)
- AP3B1 (adaptor related protein complex 3 beta 1 subunit)
- ARHGEF45 (Rho guanine nucleotide exchange factor 45)
- ATP1B4 (ATPase Na+/K+ transporting family member beta 4)
- B3GAT1L (beta-1,3-glucuronyltransferase 1 like)
- B3GNT9 (UDP-GlcNAc:betaGal beta-1,3-N-acetylglucosaminyltransferase 9)
- BCL11A (BCL11 transcription factor A)
- C3orf18 (C3orf18 homolog)
- CARD11 (caspase recruitment domain family member 11)
- CCDC126 (coiled-coil domain containing 126)
- CCL30A (C-C motif chemokine ligand 30A)
- CLCC1 (chloride channel CLIC like 1)
- CLIC2 (chloride intracellular channel 2)
- CLMP (CXADR like membrane protein)
- CORO1C (coronin 1C)
- CREB5 (cAMP responsive element binding protein 5)
- DECR2 (2,4-dienoyl-CoA reductase 2, peroxisomal)
- EPCIP (exosomal polycystin 1 interacting protein)
- ESRP2 (epithelial splicing regulatory protein 2)
- FBN1 (fibrillin 1)
- IFT74 (intraflagellar transport 74)
- ITGA2 (integrin subunit alpha 2)
- LOC419250 (uncharacterized LOC419250)
- LOC427545 (histamine H3 receptor)
- MATCAP2 (microtubule associated tyrosine carboxypeptidase 2)
- MBNL1 (muscleblind like splicing regulator 1)
- MYOZ3 (myozenin 3)
- NRG3 (neuregulin 3)
- PEMT (phosphatidylethanolamine N-methyltransferase)
- PIK3R6 (phosphoinositide-3-kinase regulatory subunit 6)
- PLXNA1 (plexin A1)
- PPP3R1 (protein phosphatase 3 regulatory subunit B, alpha)
- RASL11B (RAS like family 11 member B)
- RASSF7 (Ras association domain family member 7)
- RBM38 (RNA binding motif protein 38)
- RBM43 (RNA binding motif protein 43)
- RNF7 (ring finger protein 7)
- SLC26A9 (solute carrier family 26 member 9)
- SLF1 (SMC5-SMC6 complex localization factor 1)
- SMG7 (SMG7, nonsense mediated mRNA decay factor)
- SNW1 (SNW domain containing 1)
- SVOPL (SVOP like)
- SYTL2L (synaptotagmin like 2 like)
- TMEM181 (transmembrane protein 181)
- TMEM33 (transmembrane protein 33)
- TOR1AIP2 (torsin 1A interacting protein 2)
- VCAM1 (vascular cell adhesion molecule 1)
- VCF1 (VCP nuclear cofactor family member 1)
- ZCCHC6 (zinc finger CCHC-type containing 6)
- ZFHX4 (zinc finger homeobox 4)
- ZFYVE1 (zinc finger FYVE-type containing 1)
- ZNF516 (zinc finger protein 516)

Predicted targets, score 90 to 100 (23):
ACP2 AGBL1 AMFR APP ARHGAP26 BMPR1A CCN2 CERS4 CHCHD5 DHX15 GDI1 GPNMB HGF JPH1 LUZP1 MFN2 PPP1R13B RAB10 RFNG RWDD2A ST3GAL3 TWF2 ZRSR2

Transcript models since retired from RefSeq, score 80 or more (31):
XM_004935336 XM_004943030 XM_004946111 XM_004948647 XM_015272747 XM_015275495 XM_015277515 XM_015277516 XM_015277561 XM_015277946 XM_015278616 XM_015282378 XM_015284212 XM_015286723 XM_015287841 XM_015291525 XM_015292639 XM_015292778 XM_015292829 XM_015292831 XM_015292832 XM_015292833 XM_015292837 XM_015294163 XM_015294874
XM_015295244 XM_015297586 XM_015298209 XM_416565 XM_419698 XM_424926
